# short kidney papilla

Organism: Mus musculus
Source: Mouse Genome Informatics, Mammalian Phenotype annotations of single-gene genotypes

reduced average length of the apex of the renal pyramid that projects into a calyx

Genes whose perturbation gives this phenotype (1):
- Crim1 (cysteine rich transmembrane BMP regulator 1): Crim1<Gt(KST264)Byg>/Crim1<Gt(KST264)Byg> PMID:22488641

Identifier: MP:0011857
Synonyms: reduced length of kidney papilla; reduced renal papillary length; short renal papilla; shortened kidney papilla
Parent terms: is a abnormal kidney papilla morphology
